GO term: D-xylulose 5-phosphate biosynthetic process
Species: Mus musculus
Database: Gene Ontology annotations
Description: The chemical reactions and pathways resulting in the formation of D-xylulose 5-phosphate.
Identifier: GO:1901159
Synonyms: xylulose 5-phosphate anabolism; xylulose 5-phosphate biosynthesis; xylulose 5-phosphate formation; xylulose 5-phosphate synthesis
Parent terms: is a D-xylulose 5-phosphate metabolic process; is a organophosphate biosynthetic process; is a carbohydrate derivative biosynthetic process
Aspect: biological process
Evidence codes: IDA direct assay

Genes annotated directly (1):
- Tkt (transketolase): involved in, IDA PMID:5360673
